Organism: Homo sapiens
Source: miEAA, miRTarBase mature

microRNAs (10):
hsa-miR-106b-5p, hsa-miR-30a-5p, hsa-miR-20a-5p, hsa-miR-182-5p, hsa-miR-320a-3p, hsa-miR-20b-5p, hsa-miR-324-5p, hsa-miR-93-5p, hsa-miR-519d-3p, hsa-miR-17-5p

microRNA set: USP16
